Gene list: SST+ FBN2+ Layer 5-6 GABAergic Neuron CL0000617
Species: Homo sapiens
Database: Enrichr library Azimuth Cell Types 2021
Set type: marker genes of a cell type
Resource: https://azimuth.hubmapconsortium.org/

Genes (10):
- NIBAN1 (niban apoptosis regulator 1)
- ADAMTS20 (ADAM metallopeptidase with thrombospondin type 1 motif 20)
- CSMD1 (CUB and Sushi multiple domains 1)
- SST (somatostatin)
- KLHL14 (kelch like family member 14)
- FBN2 (fibrillin 2)
- ZNF385D (zinc finger protein 385D)
- MGAT4C (MGAT4 family member C)
- THSD7B (thrombospondin type 1 domain containing 7B)
- EFNA5 (ephrin A5)
